Organism: Candida albicans SC5314
Source: Gene Ontology annotations
Aspect: biological process
Evidence codes: IBA biological aspect of ancestor

Genes annotated directly (1):
- CAALFM_C407220CA (cohesin-loading factor complex subunit): involved in, IBA

GO term: establishment of protein localization to chromatin
The directed movement of a protein to a part of a chromosome that is organized into chromatin.
Identifier: GO:0071169
Synonyms: establishment of protein localisation to chromatin
Parent terms: is a establishment of protein localization to chromosome
